increased circulating valine level
Mus musculus, Mouse Genome Informatics, Mammalian Phenotype annotations of single-gene genotypes

increase in the amount per unit of blood of valine (2-amino-3-methylbutanoic acid), a branched-chain essential amino acid that is used in the biosynthesis of proteins, has stimulant activity, and promotes muscle growth and tissue repair

Identifier: MP:0030727
Synonyms: hypervalinaemia; hypervalinemia; valinaemia; valinemia
Parent terms: is a increased circulating amino acid level; is a increased valine level; is a abnormal circulating valine level

Genes whose perturbation gives this phenotype (1):
- Bckdhb (branched chain ketoacid dehydrogenase E1, beta polypeptide): Bckdhb<em1(IMPC)J>/Bckdhb<em1(IMPC)J> PMID:36880392
